# axoneme

Organism: Rattus norvegicus
Source: Gene Ontology annotations
Aspect: cellular component
Evidence codes: IBA biological aspect of ancestor; IDA direct assay; IEA electronic annotation; ISO sequence orthology; ISS sequence or structural similarity

The bundle of microtubules and associated proteins that forms the core of cilia (also called flagella) in eukaryotic cells and is responsible for their movements.

Genes annotated directly (20):
- Cfap161 (cilia and flagella associated protein 161): is active in, IEA; ISO
- Ctsh (cathepsin H): located in, IDA PMID:12838426
- Gli3 (GLI family zinc finger 3): located in, IEA; ISO | part of, IEA
- Gli1 (GLI family zinc finger 1): located in, IEA; ISO | part of, IEA
- Pik3c3 (phosphatidylinositol 3-kinase, catalytic subunit type 3): located in, ISS
- Nme8 (NME/NM23 family member 8): is active in, IBA | located in, ISO
- Atg7 (autophagy related 7): located in, ISS; ISO
- Wdpcp (WD repeat containing planar cell polarity effector): located in, ISS; IEA
- Kif3a (kinesin family member 3a): located in, IDA PMID:9920666
- Pttg1 (PTTG1 regulator of sister chromatid separation, securin): is active in, IEA; ISO
- Drc1 (dynein regulatory complex subunit 1): is active in, IBA | located in, ISS; IEA
- Dnaaf1 (dynein, axonemal, assembly factor 1): is active in, IBA | located in, ISS; ISO
- Gnat3 (G protein subunit alpha transducin 3): located in, IDA PMID:17021831
- Gabarap (GABA type A receptor-associated protein): located in, ISS; ISO
- Arl13b (ARF like GTPase 13B): located in, ISO | part of, IEA
- Drc4 (dynein regulatory complex subunit 4): is active in, ISO | located in, ISS; IEA; ISO
- Ift57 (intraflagellar transport 57): located in, ISO | part of, IEA
- Cfap119 (cilia and flagella associated protein 119): is active in, ISO
- Ccdc39 (coiled-coil domain 39 molecular ruler complex subunit): is active in, IBA | located in, IEA; ISS; ISO
- Tmem67 (transmembrane protein 67): located in, IDA PMID:23516626

Genes annotated directly: is active in, IBA (14):
- Cfap44 (cilia and flagella associated protein 44)
- Dydc1 (DPY30 domain containing 1)
- Ccdc63 (coiled-coil domain containing 63)
- Cfap263 (cilia and flagella associated protein 263)
- Cfap36 (cilia and flagella associated protein 36)
- Dydc2 (DPY30 domain containing 2)
- Lca5l (lebercilin LCA5 like)
- LOC103691261 (sperm flagellar protein 1-like)
- Spata4 (spermatogenesis associated 4)
- Arl6 (ARF like GTPase 6)
- Hydin (Hydin, axonemal central pair apparatus protein)
- Lrrc51 (leucine rich repeat containing 51)
- Drc2 (dynein regulatory complex subunit 2)
- Ift172 (intraflagellar transport 172)

Genes annotated directly: located in, IEA; ISO (26):
- Ak8 (adenylate kinase 8)
- Ambra1 (autophagy and beclin 1 regulator 1)
- C5h1orf87 (similar to human chromosome 1 open reading frame 87)
- Camsap3 (calmodulin regulated spectrin-associated protein family, member 3)
- Ccdc17 (coiled-coil domain containing 17)
- Ccdc40 (coiled-coil domain 40 molecular ruler complex subunit)
- Cenpf (centromere protein F)
- Cfap221 (cilia and flagella associated protein 221)
- Cfap52 (cilia and flagella associated protein 52)
- Cfap61 (cilia and flagella associated protein 61)
- Cfap68 (cilia and flagella associated protein 68)
- Dnah8 (dynein, axonemal, heavy chain 8)
- Dnai2 (dynein, axonemal, intermediate chain 2)
- Drc3 (dynein regulatory complex subunit 3)
- Dync2i2 (dynein 2 intermediate chain 2)
- Gli2 (GLI family zinc finger 2)
- Kifap3 (kinesin-associated protein 3)
- Odad2 (outer dynein arm docking complex subunit 2)
- Odad4 (outer dynein arm docking complex subunit 4)
- Rpgrip1l (Rpgrip1-like)
- Spaca9 (sperm acrosome associated 9)
- Spag6l (sperm associated antigen 6-like)
- Togaram1 (TOG array regulator of axonemal microtubules 1)
- Ttll3 (tubulin tyrosine ligase like 3)
- Tulp3 (TUB like protein 3)
- Wdr11 (WD repeat domain 11)

Genes annotated directly: located in, ISS; IEA; ISO (11):
- Atg14 (autophagy related 14)
- Atg5 (autophagy related 5)
- Ccdc146 (coiled-coil domain containing 146)
- Ccdc181 (coiled-coil domain containing 181)
- Dnah1 (dynein, axonemal, heavy chain 1)
- Dnah5 (dynein, axonemal, heavy chain 5)
- Dnai4 (dynein axonemal intermediate chain 4)
- Mns1 (meiosis-specific nuclear structural 1)
- Pik3r4 (phosphoinositide-3-kinase, regulatory subunit 4)
- Septin7 (septin 7)
- Ttll10 (tubulin tyrosine ligase like 10)

Genes annotated directly: located in, IEA (42):
B9d2, Cfap107, Cfap20, Cfap300, Cfap57, Cfap91, Cyb5d1, Dnah10, Dnah14, Dnah3, Dnah6, Dnah7, Dnai1, Dnal1, Enkd1, Enkur, Ift80, Kif19, LOC102550225, LOC134483113, LOC134483166, Mark4, Nek8, Nme7, Nphp1,
Nubp1, Nubp2, Pierce1, Pierce2, Ribc2, Rsph10b, Saxol1, Septin7-ps5, Spef1, Spef2, Stk36, Tekt1, Tekt2, Tekt3, Tekt4, Ttc21b, Ttll1

Genes annotated directly: is active in, IBA | located in, IEA; ISO (18):
- Ift140 (intraflagellar transport 140)
- Rp1 (RP1, axonemal microtubule associated)
- Spag6 (sperm associated antigen 6)
- Rsph4a (radial spoke head component 4A)
- Dnah9 (dynein, axonemal, heavy chain 9)
- Dnah2 (dynein, axonemal, heavy chain 2)
- Dnah11 (dynein, axonemal, heavy chain 11)
- Rsph6a (radial spoke head 6 homolog A)
- Rsph9 (radial spoke head component 9)
- Dync2li1 (dynein cytoplasmic 2 light intermediate chain 1)
- Odad1 (outer dynein arm docking complex subunit 1)
- Rp1l1 (RP1 like 1)
- Dync2h1 (dynein cytoplasmic 2 heavy chain 1)
- Dnah17 (dynein, axonemal, heavy chain 17)
- Cfap43 (cilia and flagella associated protein 43)
- Ift54 (intraflagellar transport 54)
- Ttll8 (tubulin tyrosine ligase like 8)
- Lca5 (lebercilin LCA5)

Genes annotated directly: located in, ISO (42):
Arl3, Ccdc66, Prkar2a, Cfap53, Cfap77, Tubb4b, Spag16, Mapt, Atg16l1, Prkar1a, Cys1, Erich3, Odad3, Map4, Dynlt2b, Tubb4a, Septin9, Prkaca, Kif17, Brwd1, Dynlt4, Ccsap, Dnajb13, Akap14, Cfap210,
Cfap45, Bbs7, Efhc1, Mak, Tubb3, Rpgrip1, Cfap70, Cfap90, Ssna1, Map1lc3b, Tubb5, Dzip1l, Tubb6, Ift88, Bbof1, Septin2, Bbs5

Genes annotated directly: is active in, IBA | located in, ISS; IEA; ISO (6):
Cfap206 Dcdc2a Dnali1 Inpp5e Spata7 Wdr35

Shown not to apply (2):
- Cfap119 : located in, IDA PMID:27032685
- Mapk15 (mitogen-activated protein kinase 15): located in, ISO

Further genes annotated to more specific terms (51):
- Tektip1 (tektin bundle interacting protein 1)
- Dnaaf19 (dynein axonemal assembly factor 19)
- Spag8 (sperm associated antigen 8)
- Rsph14 (radial spoke head 14 homolog)
- Cfap126 (cilia and flagella associated protein 126)
- Dusp21 (dual specificity phosphatase 21)
- Cfap276 (cilia and flagella associated protein 276)
- Arfgef2 (ARF guanine nucleotide exchange factor 2)
- Tektl1 (tektin like 1)
- Tssk6 (testis-specific serine kinase 6)
- Spmip8 (sperm microtubule inner protein 8)
- Nme5 (NME/NM23 family member 5)
- Cimip2a (ciliary microtubule inner protein 2A)
- Saxo1 (stabilizer of axonemal microtubules 1)
- Cfap95 (cilia and flagella associated protein 95)
- Ribc1 (RIB43A domain with coiled-coils 1)
- Ccdc13 (coiled-coil domain containing 13)
- Ift70a2 (intraflagellar transport 70A2)
- Dync1i2 (dynein cytoplasmic 1 intermediate chain 2)
- Dnai7 (dynein axonemal intermediate chain 7)
- Cimip2c (ciliary microtubule inner protein 2C)
- Saxo2 (stabilizer of axonemal microtubules 2)
- Cep162 (centrosomal protein 162)
- Kif9 (kinesin family member 9)
- Dnah12 (dynein, axonemal, heavy chain 12)
- Ift70a1 (intraflagellar transport 70A1)
- Dnhd1 (dynein heavy chain domain 1)
- Dnai3 (dynein axonemal intermediate chain 3)
- Iqub (IQ motif and ubiquitin domain containing)
- Rsph1 (radial spoke head component 1)
- Efcab6 (EF-hand calcium binding domain 6)
- Spmip6 (sperm microtubule inner protein 6)
- Spmip9 (sperm microtubule inner protein 9)
- Spmip10 (sperm microtubule inner protein 10)
- Spmip5 (sperm microtubule inner protein 5)
- Spmip11 (sperm microtubule inner protein 11)
- Dusp3 (dual specificity phosphatase 3)
- Ift70b (intraflagellar transport 70B)
- Mycbpap (Mycbp associated protein)
- Saxo4 (stabilizer of axonemal microtubules 4)
- Cimip2b (ciliary microtubule inner protein 2B)
- Cfap141 (cilia and flagella associated protein 141)
- Pacrg (parkin coregulated)
- Efhb (EF hand domain family, member B)
- Ropn1l (rhophilin associated tail protein 1-like)
- Cfap144 (cilia and flagella associated protein 144)
- Tekt5 (tektin 5)
- Spag17 (sperm associated antigen 17)
- Tuba1a (tubulin, alpha 1A)
- Efhc2 (EF-hand domain containing 2)
- Cfap65 (cilia and flagella associated protein 65)

Identifier: GO:0005930
Synonyms: ciliary axoneme; cilium axoneme; flagellar axoneme; flagellum axoneme
Parent terms: is a cellular anatomical structure; part of cytoskeleton; part of ciliary plasm
Child terms with annotated genes: radial spoke (13); axonemal dynein complex (21); axonemal microtubule (64); axonemal basal plate (2); axonemal doublet microtubule (51); proximal portion of axoneme (1); distal portion of axoneme (1); outer dynein arm docking complex (2); axonemal central apparatus (9)
